Organism: Nakaseomyces glabratus CBS 138
Source: Gene Ontology annotations
Aspect: biological process
Evidence codes: IEA electronic annotation

Genes annotated directly (2):
- CAGL0F04213g: acts upstream of or within, IEA
- CAGL0J04114g: acts upstream of or within, IEA

GO term: mitochondrial ATP transmembrane transport
The process in which ATP is transported across a mitochondrial membrane, into or out of the mitochondrion.
Identifier: GO:1990544
Parent terms: is a ATP transport; is a purine-containing compound transmembrane transport; is a nucleotide transmembrane transport
